Gene list: GOMF_NUCLEOSIDE_DIPHOSPHATE_KINASE_ACTIVITY
Species: Mus musculus
Database: MSigDB 2026.2.Mm, GO molecular function
Description: nucleoside diphosphate kinase activity
Exact source: GO:0004550

Members (16):
Ak1, Ak4, Ak5, Ak7, Ak8, Ak9, Cmpk1, Cmpk2, Nme1, Nme2, Nme3, Nme4, Nme6, Nme7, Nme9, Pck1
